RANBP10 (Homo sapiens): relations recorded in curated interaction databases

RANBP10 interacts with ADAMTS1 (BioGRID) [PMID 33961781]; ARMC8 (IntAct/BioGRID) [PMID 27173435, 29911972, 33961781, 35271311]; AXIN1 (IntAct) [PMID 17510365]; BMP1 (IntAct/BioGRID) [PMID 28514442, 33961781]; BRDT (BioGRID) [PMID 30554943]; CACHD1 (IntAct/HPRD) [PMID 12421765]; CBFA2T3 (BioGRID) [PMID 33961781]; CCDC106 (BioGRID) [PMID 33961781]; CCDC120 (IntAct/BioGRID) [PMID 28514442, 33961781]; CCT2 (HPRD) [PMID 12421765]; CHRDL2 (BioGRID) [PMID 33961781]; CNTNAP4 (IntAct/BioGRID/HPRD) [PMID 12421765]; COQ4 (BioGRID) [PMID 33961781]; CORO2A (BioGRID) [PMID 33961781]; CRIPTO (IntAct/BioGRID) [PMID 26186194, 28514442, 33961781]; CST8 (BioGRID) [PMID 33961781]; CT45A5 (BioGRID) [PMID 33961781]; CTAG1A (IntAct/BioGRID) [PMID 32296183]; CTAG1B (IntAct/BioGRID) [PMID 32296183]; CUL3 (BioGRID) [PMID 35563538]; CUL4A (BioGRID) [PMID 32235678]; DDX21 (BioGRID) [PMID 33961781]; DDX50 (BioGRID) [PMID 33961781]; DRD1 (BioGRID) [PMID 20395553]; DVL2 (BioGRID) [PMID 36398662].
RANBP10 interacts with EFHC2 (IntAct/BioGRID) [PMID 27173435]; EGLN3 (BioGRID) [PMID 26972000]; EIF4B (BioGRID) [PMID 33961781]; ELOA2 (BioGRID) [PMID 33961781]; EMILIN3 (BioGRID) [PMID 33961781]; FGR (IntAct/BioGRID) [PMID 31980649]; GCG (BioGRID) [PMID 33961781]; GCH1 (IntAct/BioGRID) [PMID 30833792]; GDF15 (BioGRID) [PMID 33961781]; GDNF (BioGRID) [PMID 26186194, 33961781]; GID4 (IntAct/BioGRID) [PMID 27173435, 35271311]; GID8 (IntAct/BioGRID) [PMID 26344197, 27173435, 33961781, 35271311]; GLIPR1L2 (IntAct/BioGRID) [PMID 26186194, 28514442, 33961781]; GNLY (BioGRID) [PMID 33961781]; GPS2 (BioGRID) [PMID 26186194]; HAUS8 (IntAct/BioGRID) [PMID 27173435]; HBP1 (BioGRID) [PMID 29911972]; HLA-DPB1 (BioGRID) [PMID 26186194, 33961781]; HTRA2 (IntAct/BioGRID) [PMID 27173435]; IGFBP6 (IntAct/BioGRID) [PMID 32296183]; IGSF1 (IntAct/BioGRID/HPRD) [PMID 12421765]; IKZF1 (IntAct/BioGRID) [PMID 28514442, 33961781]; IL17F (BioGRID) [PMID 33961781]; INSL6 (IntAct/BioGRID) [PMID 28514442, 33961781]; JPH4 (IntAct/BioGRID) [PMID 28514442, 33961781].
RANBP10 interacts with KCTD6 (BioGRID) [PMID 33961781]; KDF1 (BioGRID) [PMID 32239614]; LARGE1 (IntAct/BioGRID) [PMID 27173435]; LECT2 (BioGRID) [PMID 33961781]; LILRB4 (BioGRID) [PMID 33961781]; LY6H (BioGRID) [PMID 33961781]; MAEA (IntAct/BioGRID) [PMID 27173435, 29911972, 35271311]; MAGEA11 (IntAct/BioGRID) [PMID 32296183]; MEGF10 (IntAct/BioGRID/HPRD) [PMID 12421765]; MET (BioGRID/HPRD) [PMID 14684163]; MKLN1 (IntAct/BioGRID) [PMID 27173435, 35271311]; MMP13 (BioGRID) [PMID 33961781]; MMP7 (BioGRID) [PMID 26186194]; MRM2 (BioGRID) [PMID 33961781]; MRPL18 (BioGRID) [PMID 33961781]; MRPL38 (IntAct/BioGRID) [PMID 28514442, 33961781]; MRPL39 (BioGRID) [PMID 26186194]; MRPL4 (IntAct/BioGRID) [PMID 26186194, 28514442, 33961781]; MRPS2 (BioGRID) [PMID 33961781]; MRPS24 (BioGRID) [PMID 33961781]; NDUFS6 (IntAct/BioGRID) [PMID 28514442, 33961781]; NEDD4 (BioGRID) [PMID 19953087]; NEDD4L (BioGRID) [PMID 19953087]; NFX1 (BioGRID) [PMID 31059266]; NMB (BioGRID) [PMID 33961781].
RANBP10 interacts with NME1 (IntAct/BioGRID) [PMID 31980649]; NOTCH1 (IntAct/BioGRID) [PMID 23022380]; PIGT (IntAct/BioGRID) [PMID 28514442, 33961781]; PLCD3 (BioGRID) [PMID 33961781]; PLEKHA4 (BioGRID) [PMID 31091453]; PRG2 (IntAct/BioGRID) [PMID 26186194, 28514442, 33961781]; PRG3 (IntAct/BioGRID) [PMID 28514442, 33961781]; PRICKLE3 (IntAct/BioGRID) [PMID 28514442, 33961781]; PRKCD (BioGRID) [PMID 20395553]; PRKCG (BioGRID) [PMID 20395553]; PRKN (BioGRID) [PMID 35256949]; PRMT1 (BioGRID) [PMID 34728620]; PSMA2 (IntAct/BioGRID) [PMID 27173435]; PTPN12 (IntAct/BioGRID) [PMID 31980649]; PTPN14 (BioGRID) [PMID 27432908]; PTPN21 (BioGRID) [PMID 28675297]; PTX3 (BioGRID) [PMID 33961781]; RAB5A (IntAct/BioGRID) [PMID 31980649]; RAB8A (IntAct/BioGRID) [PMID 27173435]; RAN (BioGRID/HPRD) [PMID 14684163]; RANBP9 (IntAct/BioGRID) [PMID 24981860, 27173435, 34383978, 35271311, 35833506]; RECQL4 (BioGRID) [PMID 29229926]; RMND5A (IntAct/BioGRID) [PMID 26186194, 27173435, 28514442, 29911972, 33961781, 35271311]; RMND5B (IntAct/BioGRID) [PMID 27173435]; RNPS1 (IntAct) [PMID 17353931].
RANBP10 interacts with S100A9 (IntAct) [PMID 28152021]; SLCO1A2 (BioGRID) [PMID 28514442, 33961781]; SOX2 (IntAct/BioGRID) [PMID 23667531]; SPON1 (BioGRID) [PMID 33961781]; SRSF1 (IntAct) [PMID 19116412]; SYT2 (BioGRID) [PMID 33961781]; TCEAL9 (BioGRID) [PMID 33961781]; THSD7B (IntAct/BioGRID) [PMID 12421765]; TIGD5 (IntAct/BioGRID) [PMID 28514442, 33961781]; TOP3B (BioGRID) [PMID 35748872]; TULP3 (BioGRID) [PMID 33187986]; UFL1 (BioGRID) [PMID 32807901]; WDR26 (IntAct/BioGRID) [PMID 22939629, 26344197, 27173435, 29911972, 35271311, 37689310]; WNT10A (BioGRID) [PMID 33961781]; YPEL5 (IntAct/BioGRID) [PMID 20580816, 24981860, 26496610, 27173435].
RANBP10 is in a complex with ARMC8 (IntAct) [PMID 14681455, 33905682, 35682545]; GID4 (IntAct) [PMID 14681455, 33905682, 35682545]; GID8 (IntAct) [PMID 14681455, 33905682, 35682545]; MAEA (IntAct) [PMID 14681455, 33905682, 35682545]; MKLN1 (IntAct) [PMID 14681455, 33905682, 35682545]; RMND5A (IntAct) [PMID 14681455, 33905682, 35682545]; RMND5B (IntAct) [PMID 14681455, 33905682, 35682545]; WDR26 (IntAct) [PMID 14681455, 33905682, 35682545]; YPEL5 (IntAct) [PMID 14681455, 33905682, 35682545].